# PMC8095246-DataSheet 1.docx-0-Up-regulated DEGs In Tumor

Organism: Homo sapiens
Source: Enrichr library Rummagene signatures
Set type: gene sets mined from supplementary tables of open-access papers
Resource: https://rummagene.com/

Labelled up (207):
ASPM, GIMAP7, SYNM, TMPRSS11E, RRM2, ASPA, STEAP1, EMCN, SOX17, MMRN1, BMP5, APOL4, CCL23, HMMR, CCDC68, MKI67, HSPB8, ANLN, IGSF9, FCN2, LAMP3, PAPSS2, ST6GALNAC3, ERG, CTHRC1,
KIF4B, CD93, VWF, IL33, TTK, GGTLC1, DPYSL2, ADAMDEC1, NCKAP5, THBS2, SLC1A1, KDELR3, GDF10, TFAP2A, KLF4, CLIC5, GIMAP1, RASSF2, PLAU, CAB39L, FUT2BP, HHIP, FERMT2, SCG5, KIF4A,
GYPC, IGSF10, ESAM, AGER, GGTLC3, ADH1B, GPA33, CDCA8, GGTLC2, FBP1, NRN1, ITM2A, THY1, ABCA8, MYBL2, SH3BP5, GIMAP4, TRIM59, CCL15, NEXN, SLC14A1, HS6ST2, GPX2, GGT3P, COMP,
ADCY4, S100A3, CA2, MNDA, TOX2, ETV4, GALNT7, DPT, PTGS2, KIF15, PPP1R14A, ADAM12, FOS, SCGB3A1, FAM216B, PYHIN1, SECISBP2L, SPP1, SELE, MEIS1, S1PR1, MME, CPED1, SBSPON, FABP4,
SPOCK2, CBX7, ICAM2, ACVRL1, WASF3, CLIC3, GPT2, ADH1A, CFD, GPM6B, GLDN, ID1, ADH1C, PDE2A, FOXF1, CAVIN1, FOLR1, TGFBR2, EML1, TPX2, MS4A15, KCNK3, GALNT14, EDN1, FUT2,
ATAD2, FGR, MFAP4, RMI2, CLEC1A, FOSB, ABCA3, FAM107A, HSPB6, FXYD1, PLSCR4, SLPI, LAD1, SEMA5A, C8B, SCN4B, CHEK1, CYP24A1, STEAP1B, MCEMP1, TIMP3, PPBP, SLIT2, APOL2, FANCI,
PDIA4, KIF14, SACK1D, PPAT, MAMDC2, ELAPOR2, CLEC14A, APOL1, ID4, DPEP2, VGLL3, UBE2T, ZNF385B, VSIG4, CXCR2, GGT1, NR4A2, ABCA12, ENTREP1, MMP12, KIF2C, CNTN6, SFTPC, GCNT3, ABI3BP,
DYNLRB2, KRT15, GGT2P, LIFR, ROBO4, PKIG, KIF11, TGFBR3, CD34, COL5A1, AURKA, OCIAD2, APOL3, PAFAH1B3, NEK2, MYOC, HEG1, SELENBP1, CEP55, FCN1, RGS17, SLC2A1, ALKAL2, PTPRB, KL,
CDCA3, OGN, FAP, ARHGEF26, COL3A1, PROK2, MDK

Study: PMC8095246
